# regulation of cell communication by electrical coupling (GO:0010649)

Organism: Rattus norvegicus
Source: miEAA, GO Annotations indirect mature

microRNAs (2):
- rno-miR-30c-5p
- rno-miR-1-3p
